Colonic sensory neuron, Dorsal root ganglia
Mus musculus, CellMarker 2.0

Papers: Single-cell RNAseq reveals seven classes of colonic sensory neuron. Gut 2019 (PMID 29483303)
Tissue: Dorsal root ganglia
Condition: normal

Marker genes (7):
- Smr2 (submaxillary gland androgen regulated protein 2): experiment (PMID 29483303)
- Ntm (neurotrimin): experiment (PMID 29483303)
- Hpse (heparanase): experiment (PMID 29483303)
- Tafa1 (TAFA chemokine like family member 1): reported as Fam19a1; experiment (PMID 29483303)
- Trpa1 (transient receptor potential cation channel, subfamily A, member 1): experiment (PMID 29483303)
- Cbln2 (cerebellin 2 precursor protein): experiment (PMID 29483303)
- Mrgprd (MAS-related GPR, member D): experiment (PMID 29483303)
